lichen planus
Caenorhabditis elegans, Alliance of Genome Resources disease annotations

A lichen disease that is located in skin, located in tongue or located in oral mucosa, which presents itself in the form of papules, lesions or rashes.

Identifier: DOID:9201
Synonyms: lichen ruber planus; lichen rubra planus
Parent terms: is a lichen disease
Evidence codes: IEA electronic annotation

Associated genes (3):
- ctl-3 (Catalase): marker via orthology, IEA based on CAT (Hsa)
- ctl-1 (Catalase-2): marker via orthology, IEA based on CAT (Hsa)
- ctl-2 (Peroxisomal catalase 1): marker via orthology, IEA based on CAT (Hsa)
